GO term: nuclear migration
Species: Drosophila melanogaster
Database: Gene Ontology annotations
Description: The directed movement of the nucleus to a specific location within a cell.
Identifier: GO:0007097
Synonyms: establishment of position of nucleus; nuclear movement; nuclear positioning; nucleus migration; nucleus positioning; positioning of nucleus
Parent terms: is a intracellular transport; is a nucleus localization; is a establishment of organelle localization
Child terms with annotated genes: oocyte nucleus migration involved in oocyte dorsal/ventral axis specification (7); nuclear migration along microtubule (16); pronuclear migration (4); syncytial nuclear migration (7)
Aspect: biological process
Evidence codes: IBA biological aspect of ancestor; IEA electronic annotation; IMP mutant phenotype; ISS sequence or structural similarity

Genes annotated directly (15):
- asp (abnormal spindle): involved in, IMP PMID:24142104
- CG31251 (uncharacterized protein): involved in, ISS
- Dhc64C (Dynein heavy chain 64C): involved in, IBA; IEA
- ens (ensconsin): involved in, IMP PMID:22425998
- Khc (Kinesin heavy chain): involved in, IMP PMID:22425998; IMP PMID:24257625; IEA
- klar (klarsicht): involved in, IMP PMID:10556085; IMP PMID:14617811; IMP PMID:15647372; IMP PMID:18820457; 2 more
- koi (klaroid): involved in, IMP PMID:18820457
- kud (kuduk): involved in, IMP PMID:28716842
- Lam (Lamin): involved in, IMP PMID:14617811; IBA
- Lis-1 (Lissencephaly-1): involved in, IMP PMID:10559989
- msn (misshapen): involved in, IMP PMID:15582780
- Msp300 (Muscle-specific protein 300 kDa): involved in, IMP PMID:16337624; IBA; IEA
- nudC (nudC): involved in, ISS PMID:9376324
- ssh (slingshot): involved in, IMP PMID:16169194
- tacc (transforming acidic coiled-coil protein): involved in, IMP PMID:10637228; IBA

Genes annotated directly: involved in, IBA (4):
Dred, yuri, LamC, DCTN1-p150

Further genes annotated to more specific terms (28):
CG7744, Dhc98D, Arp1, l(3)mbt, DCTN2-p50, egl, kl-2, DCTN6-p27, cpa, jvl, cpb, Arp10, BicD, btv, AGO2, DCTN3-p24, DCTN4-p62, DCTN5-p25, flw, wisp, sqh, Apc2, faf, polo, Rok,
alphaTub67C, gammaTub37C, Cp190
